Organism: Homo sapiens
Source: miEAA, miRWalk GO mature

microRNAs (25):
hsa-miR-20a-5p, hsa-miR-484, hsa-let-7b-5p, hsa-miR-324-5p, hsa-miR-215-5p, hsa-miR-421, hsa-let-7f-5p, hsa-miR-155-5p, hsa-miR-335-5p, hsa-miR-22-3p, hsa-miR-1-3p, hsa-miR-92a-3p, hsa-miR-192-5p, hsa-miR-17-5p, hsa-miR-30a-5p, hsa-miR-199a-3p, hsa-miR-125a-5p, hsa-miR-186-5p, hsa-miR-9-5p, hsa-miR-16-5p, hsa-miR-25-3p, hsa-miR-221-3p, hsa-miR-93-5p, hsa-miR-106b-5p, hsa-miR-26b-5p

microRNA set: GO0007029 endoplasmic reticulum organization
